Relations of Homo sapiens RPS29 in MSigDB transcription factor motif sets, through Pathway Commons

RPS29 has its expression controlled by ATF2; ATF3; CREB1; JUN; NRF1.